Organism: Rattus norvegicus
Source: Rat Genome Database disease ontology annotations
Evidence codes: ISO sequence orthology; ISS sequence or structural similarity

Genes annotated directly (5):
- Myo6 (myosin VI): ISO from ClinVar PMID:12687499
- Itga6 (integrin subunit alpha 6): ISO from CTD; ISO from OMIM; ISO from ClinVar PMID:25741868
- Itgb4 (integrin subunit beta 4): ISO from OMIM; ISO from ClinVar PMID:11251584; ISO from CTD PMID:18348258; 1 more
- Galk1 (galactokinase 1): ISO from ClinVar PMID:10484780
- Plec (plectin): ISO from CTD; ISO from ClinVar PMID:25741868

Disease: junctional epidermolysis bullosa with pyloric atresia
A junctional epidermolysis bullosa characterized by generalized blistering at birth with congenital atresia of the pylorus and rarely of other portions of the gastrointestinal tract and that has material basis in mutations in the ITGB4 or ITGA6 genes.
Identifier: DOID:0060733
Synonyms: aplasia cutis congenita with gastrointestinal atresia; Carmi syndrome; EB-PA; EB-PA-ACC; epidermolysis bullosa junctionalis with pyloric atresia; epidermolysis bullosa with pyloric atresia
Parent terms: is a autosomal recessive disease; is a ectodermal dysplasia; is a junctional epidermolysis bullosa
